Organism: Rattus norvegicus
Source: Reactome, Enrichment Map gene sets
Note: members projected from human orthologs

Genes (73):
- Rela (RELA proto-oncogene, NF-kB subunit)
- Ikbkg (inhibitor of nuclear factor kappa B kinase regulatory subunit gamma)
- Mapk11 (mitogen-activated protein kinase 11)
- LOC134483981 (high mobility group protein B1-like)
- Rps6ka1 (ribosomal protein S6 kinase A1)
- N4bp1 (Nedd4 binding protein 1)
- Ubc (ubiquitin C)
- S100b (S100 calcium binding protein B)
- Nfkbia (NFKB inhibitor alpha)
- Nfkbib (NFKB inhibitor beta)
- Traf6 (TNF receptor associated factor 6)
- App (amyloid beta precursor protein)
- Dusp7 (dual specificity phosphatase 7)
- Lrrc14 (leucine rich repeat containing 14)
- Jun (Jun proto-oncogene, AP-1 transcription factor subunit)
- Dusp6 (dual specificity phosphatase 6)
- Dusp4 (dual specificity phosphatase 4)
- Hmgb1l2 (high mobility group box 1 like 2)
- Irf7 (interferon regulatory factor 7)
- Nlrc5 (NLR family, CARD domain containing 5)
- Map2k7 (mitogen activated protein kinase kinase 7)
- Usp14 (ubiquitin specific peptidase 14)
- Ager (advanced glycosylation end product-specific receptor)
- Mapk8 (mitogen-activated protein kinase 8)
- Vrk3 (VRK serine/threonine kinase 3)
- Irak1 (interleukin-1 receptor-associated kinase 1)
- Mapk10 (mitogen activated protein kinase 10)
- Map2k6 (mitogen-activated protein kinase kinase 6)
- Mapk9 (mitogen-activated protein kinase 9)
- Hmgb1l1 (high mobility group box 1 like 1)
- Usp18 (ubiquitin specific peptidase 18)
- Mapk3 (mitogen activated protein kinase 3)
- Mapk7 (mitogen-activated protein kinase 7)
- Rps27a (ribosomal protein S27a)
- Traf2 (Tnf receptor-associated factor 2)
- Casp8 (caspase 8)
- Dusp3 (dual specificity phosphatase 3)
- Map2k3 (mitogen activated protein kinase kinase 3)
- Map3k7 (mitogen activated protein kinase kinase kinase 7)
- Tab1 (TGF-beta activated kinase 1/MAP3K7 binding protein 1)
- Chuk (component of inhibitor of nuclear factor kappa B kinase complex)
- Irf3 (interferon regulatory factor 3)
- Mapk1 (mitogen activated protein kinase 1)
- Mapkapk2 (MAPK activated protein kinase 2)
- Atf1 (activating transcription factor 1)
- Ube2v1l1 (ubiquitin conjugating enzyme E2 V1 like 1)
- Nod2 (nucleotide-binding oligomerization domain containing 2)
- Tab2 (TGF-beta activated kinase 1/MAP3K7 binding protein 2)
- Rps6ka2 (ribosomal protein S6 kinase A2)
- Nlrx1 (NLR family member X1)
- Fos (Fos proto-oncogene, AP-1 transcription factor subunit)
- Nfkb2 (nuclear factor kappa B subunit 2)
- Rps6ka5 (ribosomal protein S6 kinase A5)
- Ppp2r5d (protein phosphatase 2, regulatory subunit B', delta)
- Ppp2cb (protein phosphatase 2 catalytic subunit beta)
- Ubb (ubiquitin B)
- Ikbkb (inhibitor of nuclear factor kappa B kinase subunit beta)
- Nkiras1 (NFKB inhibitor interacting Ras-like 1)
- Ppp2r1b (protein phosphatase 2 scaffold subunit A beta)
- Nod1 (nucleotide-binding oligomerization domain containing 1)
- Map2k4 (mitogen activated protein kinase kinase 4)
- Atf2 (activating transcription factor 2)
- Mapk14 (mitogen activated protein kinase 14)
- Ubbl1 (ubiquitin B like 1)
- Irak2 (interleukin-1 receptor-associated kinase 2)
- Ppp2r1a (protein phosphatase 2 scaffold subunit A alpha)
- Ripk2 (receptor-interacting serine-threonine kinase 2)
- Ppp2ca (protein phosphatase 2 catalytic subunit alpha)
- Rps6ka3 (ribosomal protein S6 kinase A3)
- Tab3 (TGF-beta activated kinase 1 (MAP3K7) binding protein 3)
- Nkiras2 (NFKB inhibitor interacting Ras-like 2)
- Mapkapk3 (MAPK activated protein kinase 3)
- Hmgb1 (high mobility group box 1)

Pathway: Toll Like Receptor 3 (TLR3) Cascade
Identifier: R-RNO-168164.1
